positive regulation of chemokine production
Macaca mulatta, Gene Ontology annotations

Any process that activates or increases the frequency, rate, or extent of chemokine production.

Identifier: GO:0032722
Synonyms: up regulation of chemokine production; up-regulation of chemokine production; upregulation of chemokine production
Parent terms: is a positive regulation of cytokine production; is a regulation of chemokine production
Regulates: positively regulates chemokine production
Child terms with annotated genes: positive regulation of fractalkine production (1); positive regulation of monocyte chemotactic protein-1 production (8); positive regulation of macrophage inflammatory protein 1 alpha production (1); positive regulation of chemokine (C-C motif) ligand 5 production (4); positive regulation of IP-10 production (2); positive regulation of chemokine (C-X-C motif) ligand 1 production (4); positive regulation of chemokine (C-X-C motif) ligand 2 production (6)
Aspect: biological process
Evidence codes: IEA electronic annotation; ISS sequence or structural similarity

Genes annotated directly (2):
- F2RL1 (F2R like trypsin receptor 1): involved in, IEA; ISS
- MRGPRX2 (MAS related GPR family member X2): involved in, ISS

Genes annotated directly: involved in, IEA (34):
ADAM17 AGER AIF1 AIRE APP C5 CARD9 CD74 CHIA CSF1R EGR1 EIF2AK2 F6W2A6 FFAR2 HAVCR2 HMGB1 IFNG IL33 IL33R IL4R IL6 IL6R IL7 LOC708732 LPL
PYCARD SELENOK TLR2 TLR3 TLR4 TLR7 TLR9 TNF WNT5A

Further genes annotated to more specific terms (17):
A0A5F7ZV16 ADIPOQ AZU1 CLEC7A DHX35 IL17A IL17F IL17RA IL1B MAVS OAS1 OAS3 SYK TGFB1 TICAM2 TIRAP TRPV4
